regulation of monocyte chemotaxis
Macaca mulatta, Gene Ontology annotations

Any process that modulates the frequency, rate, or extent of monocyte chemotaxis.

Identifier: GO:0090025
Parent terms: is a regulation of leukocyte chemotaxis; is a regulation of mononuclear cell migration
Regulates: regulates monocyte chemotaxis
Child terms with annotated genes: positive regulation of monocyte chemotaxis (16); negative regulation of monocyte chemotaxis (2)
Aspect: biological process
Evidence codes: IEA electronic annotation

Genes annotated directly (1):
- LYN (LYN proto-oncogene, Src family tyrosine kinase): involved in, IEA

Further genes annotated to more specific terms (18):
CCR1, CREB3, PLA2G7, DUSP1, FPR2, CCR2, AIF1, A0A5F7ZLK6, MOSPD2, CX3CR1, ANO6, CCN3, CCL1, CXCL10, LGMN, CCL5, CXCL17, SERPINE1
